Organism: Schizosaccharomyces pombe
Source: PomBase single-locus phenotype annotations

Genes whose perturbation gives this phenotype (1):
- yta4 (ATPase Msp1): yta4delta (deletion, microscopy) PMID:37590302

Phenotype: increased mitochondrial fusion
A cellular process phenotype in which mitochondrion fusion is increased.
Identifier: FYPO:0008122
Parent terms: is a abnormal mitochondrial fusion
